Organism: Rattus norvegicus
Source: Rat Genome Database, Mammalian Phenotype annotations

Genes whose perturbation gives this phenotype (1):
- Dpp4 (dipeptidylpeptidase 4): PMID:19327106

Phenotype: impaired natural killer cell mediated cytotoxicity
impaired ability of directed killing of a target cell by a natural killer cell through the release of granules containing cytotoxic mediators or through the engagement of death receptors
Identifier: MP:0005070
Synonyms: defective natural killer cell cytolysis; defective NK cell cytolysis; impaired natural killer cell mediated cell death; impaired natural killer cell mediated cell killing; impaired natural killer cell mediated cytolysis; impaired natural killer-cell mediated cytolysis
Parent terms: is a abnormal natural killer cell mediated cytotoxicity
